microRNA set: gamete generation
Species: Mus musculus
Database: miEAA, miRPathDB GO Biological process mature

microRNAs (2):
mmu-miR-133b-3p, mmu-miR-503-5p
